# phosphoacetylglucosamine mutase activity

Organism: Gallus gallus
Source: Gene Ontology annotations
Aspect: molecular function
Evidence codes: IEA electronic annotation

Catalysis of the reaction: N-acetyl-alpha-D-glucosamine 1-phosphate = N-acetyl-D-glucosamine 6-phosphate.

Genes annotated directly (1):
- PGM3 (phosphoglucomutase 3): enables, IEA

Identifier: GO:0004610
Parent terms: is a intramolecular phosphotransferase activity
